microRNA set: RARG
Species: Homo sapiens
Database: miEAA, miRTarBase mature

microRNAs (6):
hsa-miR-10b-5p, hsa-miR-124-3p, hsa-miR-182-5p, hsa-miR-320c, hsa-miR-335-5p, hsa-miR-34c-5p
